Organism: Homo sapiens
Source: miEAA, NPInter mature

microRNAs (5):
hsa-miR-30a-3p, hsa-miR-30b-3p, hsa-miR-30c-1-3p, hsa-miR-30d-3p, hsa-miR-30e-3p

microRNA set: PRLR
